Organism: Rattus norvegicus
Source: miEAA, MNDR precursor

microRNAs (2):
- rno-mir-132
- rno-mir-212

microRNA set: Ang II-induced heart hypertension
